# Grb2-Sos complex

Organism: Homo sapiens
Source: Gene Ontology annotations
Aspect: cellular component
Evidence codes: IEA electronic annotation

A protein complex that contains Grb2 and the guanine nucleotide exchange factor Sos (or an ortholog thereof, such as mSos1), and is involved in linking EGFR activation to the p21-Ras pathway.

Genes annotated directly (1):
- KHDRBS1 (KH RNA binding domain containing, signal transduction associated 1): part of, IEA

Identifier: GO:0070618
Parent terms: is a plasma membrane protein complex
